blindness
Xenopus tropicalis, Alliance of Genome Resources disease annotations

An eye disease characterized by a lack or loss of vision.

Identifier: DOID:1432
Synonyms: acquired blindness; amauroses; amaurosis; complete blindness; hysterical blindness; legal blindness
Parent terms: is a eye disease; is a Vision Disorders
Child terms with annotated genes: Norrie disease (2); color blindness (10); Deaf-Blind Disorders (23)
Evidence codes: IEA electronic annotation

Associated genes (8):
- vsx2 (visual system homeobox 2): implicated via orthology, IEA based on VSX2 (Hsa)
- pnpla7 (patatin-like phospholipase domain containing 7): implicated via orthology, IEA based on sws (Dme)
- atp5if1 (ATP synthase inhibitory factor subunit 1): implicated via orthology, IEA based on atp5if1a (Dre)
- aqp4 (aquaporin 4): implicated via orthology, IEA based on AQP4 (Hsa)
- LOC100487834 (aquaporin-4): implicated via orthology, IEA based on AQP4 (Hsa)
- mmp1 (matrix metallopeptidase 1): implicated via orthology, IEA based on MMP1 (Hsa)
- slc7a14 (solute carrier family 7 member 14): implicated via orthology, IEA based on Slc7a14 (Mmu)
- pnpla6 (patatin like phospholipase domain containing 6): implicated via orthology, IEA based on sws (Dme)

Further genes annotated to more specific terms (35):
adgrv1, arsg, atf6, bdnf, cdh23, cib2, cisd2, clrn1, cnga3, cngb3, espn, fzd4, gnat2, hars1, hars2, myo7a, ndp, opn1lw, opn1sw, pcdh15, pde6c, pde6h, pdzd7, pitx2, prps1,
prpsap1, prpsap2, slc4a7, timm8a, timm8b, tyr, ush1c, ush1g, wfs1, whrn
